SPI1 (Saccharomyces cerevisiae): relations recorded in curated interaction databases

SPI1 interacts with CCR4 (BioGRID) [PMID 29158339]; NAB2 (BioGRID) [PMID 19840948].